# Arhgap19

Organism: Mus musculus
Source: miEAA, miRTarBase mature

microRNAs (13):
mmu-miR-1195 mmu-miR-706 mmu-miR-298-5p mmu-miR-10a-5p mmu-miR-665-3p mmu-miR-1933-3p mmu-miR-3089-5p mmu-miR-3082-5p mmu-miR-10b-5p mmu-miR-759 mmu-miR-339-5p mmu-miR-804 mmu-miR-709
